GO term: negative regulation of ceramide biosynthetic process
Species: Macaca mulatta
Database: Gene Ontology annotations
Description: Any process that stops, prevents or reduces the frequency, rate or extent of a ceramide biosynthetic process.
Identifier: GO:1900060
Synonyms: down regulation of ceramide anabolism; down regulation of ceramide biosynthesis; down regulation of ceramide formation; down regulation of ceramide synthesis; down-regulation of ceramide anabolism; down-regulation of ceramide biosynthesis
Parent terms: is a negative regulation of sphingolipid biosynthetic process; is a regulation of ceramide biosynthetic process
Regulates: negatively regulates ceramide biosynthetic process
Aspect: biological process
Evidence codes: IEA electronic annotation

Genes annotated directly (1):
- SPHK1 (sphingosine kinase 1): involved in, IEA
